Organism: Saccharomyces cerevisiae S288C
Source: Gene Ontology annotations
Aspect: molecular function
Evidence codes: IBA biological aspect of ancestor; IDA direct assay; IEA electronic annotation; IMP mutant phenotype; RCA reviewed computational analysis

Genes annotated directly (1):
- GUT2: enables, IDA PMID:12032156; IMP PMID:8256521; IEA; IBA; 1 more

GO term: glycerol-3-phosphate dehydrogenase (quinone) activity
Catalysis of the reaction: sn-glycerol 3-phosphate + a quinone = glycerone phosphate + a quinol.
Identifier: GO:0004368
Parent terms: is a oxidoreductase activity, acting on the CH-OH group of donors, quinone or similar compound as acceptor
